Organism: Homo sapiens
Source: Gene Ontology annotations
Aspect: molecular function
Further genes annotated only to more specific terms: 403
Evidence codes: IDA direct assay; IEA electronic annotation

Genes annotated directly (2):
- CYP2J2 (cytochrome P450 family 2 subfamily J member 2): enables, IDA PMID:19737933
- RPE65 (retinoid isomerohydrolase RPE65): enables, IDA PMID:28874556

Genes annotated directly: enables, IEA (8):
GFUS, RENBP, MMUT, FUOM, GALM, TPI1, GPI, ECH1

GO term: isomerase activity
Catalysis of the geometric or structural changes within one molecule. Isomerase is the systematic name for any enzyme of EC class 5.
Identifier: GO:0016853
Parent terms: is a catalytic activity
Child terms with annotated genes: racemase and epimerase activity (19); cis-trans isomerase activity (43); intramolecular oxidoreductase activity (53); intramolecular transferase activity (30); intramolecular lyase activity (1); peroxynitrite isomerase activity (1); macromolecular conformation isomerase activity (267)
